Organism: Drosophila melanogaster
Source: Alliance of Genome Resources disease annotations
Evidence codes: IEA electronic annotation

Associated genes (1):
- CG34194 (uncharacterized protein): implicated via orthology, IEA based on SPTSSA (Hsa)

Disease: hereditary spastic paraplegia 90B
A hereditary spastic paraplegia characterized by motor impairment and progressive lower limb spasticity that has material basis in homozygous mutation in the SPTSSA gene on chromosome 14q13.1.
Identifier: DOID:0070460
Synonyms: spastic paraplegia 90B, autosomal recessive; SPG90B
Parent terms: is a autosomal dominant disease; is a autosomal recessive disease; is a hereditary spastic paraplegia
